Organism: Homo sapiens
Source: Harmonizome dataset NURSA Protein-Protein Interactions
Set type: interacting protein
Association: protein-protein associations by co-occurrence of proteins in complexes recovered using IP-MS
Measurement: protein complex by immuno-precipitation followed by mass spectrometry

Genes (13):
- CSTF3 (cleavage stimulation factor subunit 3)
- CSTF2 (cleavage stimulation factor subunit 2)
- CSTF1 (cleavage stimulation factor subunit 1)
- KIF4A (kinesin family member 4A)
- FECH (ferrochelatase)
- GRHL1 (grainyhead like transcription factor 1)
- THSD1 (thrombospondin type 1 domain containing 1)
- CPSF3 (cleavage and polyadenylation specific factor 3)
- CPSF1 (cleavage and polyadenylation specific factor 1)
- CPSF2 (cleavage and polyadenylation specific factor 2)
- CPSF4 (cleavage and polyadenylation specific factor 4)
- P4HA1 (prolyl 4-hydroxylase subunit alpha 1)
- WDR33 (WD repeat domain 33)

Gene list: CSTF2T
cleavage stimulation factor, 3' pre-RNA, subunit 2, 64kDa, tau variant.  (NCBI Entrez Gene Database, 23283)
Link: http://www.ncbi.nlm.nih.gov/gene/23283
